Organism: Homo sapiens
Source: DisGeNET, all sources
Class: Anatomical Abnormality

Score 0.1 to 0.3 (10):
- ELN (elastin)
- GTF2I (general transcription factor IIi)
- LIMK1 (LIM domain kinase 1)
- NDP (norrin cystine knot growth factor NDP)
- RFC2 (replication factor C subunit 2)
- CLIP2 (CAP-Gly domain containing linker protein 2)
- BAZ1B (bromodomain adjacent to zinc finger domain 1B)
- GTF2IRD1 (GTF2I repeat domain containing 1)
- TBL2 (transducin beta like 2)
- GPKOW (G-patch domain and KOW motifs)

Disease: Abnormality of the diencephalon
UMLS: C4023752
